POU3F2 (POU class 3 homeobox 2)
Homo sapiens, ChEA3 tissue library, lymphatic

Content: genes co-expressed with the factor in samples of this tissue

Co-expressed genes (300):
CEACAMP10, PSG9, PSG6, CEACAMP11, RP11-211A18.2, ZMAT4, SOX1, IRX2, AL357140.1, PSAPL1, DYNLL1P1, POU4F2, AC004022.8, ATOH1, REXO1L6P, RP11-272P10.3, VN1R69P, YPEL5P3, SALL3, SOD2P1, FAM166AP2, CUL4AP1, RP11-447H19.2, AKIRIN1P1, RP11-311D14.1,
AC092568.1, C2orf69P3, GRXCR1, RP11-321E2.7, RP11-551G24.3, UNCX, LUZP4, CTC-575C13.4, SAGE2P, RP11-321E2.9, NEUROD4, AL356806.3, UBE2V1P11, AC136352.2, RP3-481A17.1, MTND1P35, OR4D9, OSBPL9P2, CRIPTOP2, MTND5P8, RP11-321E2.8, OR4C13, RP11-65E22.2, ZNF859P, ADAM24P,
AK4P6, HMGB1P46, CCER2, USH2A, SGO1P1, AC104131.1, RP11-301G23.1, C18orf63, BARHL1, KCTD9P3, FAM90A17, MTCO1P21, RP11-713C19.2, XPOTP1, RP11-568G20.2, SHISAL2B, PAICSP4, RP1-203P18.1, RP1-136J15.5, RP5-837M10.1, OR7C1, RP11-560B16.5, PTTG3P, AP000361.2, SHC1P1,
RPL18AP15, RP11-552O4.2, VTI1BP4, RP11-249L21.4, KCND2, MTND3P22, CBLL2, GAPDHP24, RP11-25J3.2, CICP9, AC009948.7, KCNJ18, CDK5R2, EZH2P1, SKA2P1, ZNF479, SLC31A1P1, CLK2P1, RAC1P4, ZNF536, RP11-656G20.1, SEZ6L, RAX, POU1F1, TFAP2B,
RP11-234A1.1, RPS3AP39, HNRNPH1P3, PSG1, SNRPD2P1, RP11-666O2.4, CELF3, KRT18P20, AC016734.2, RP6-159A1.2, BCRP7, RP4-792G4.3, SPMAP2, CTC-441N14.4, ACTL6B, DNAJB3P, KCNMB3P1, RP11-160C18.2, BRAFP1, THAP12P1, RP11-20I20.1, ESRRG, ELOA3BP, CHEK2P2, TMEM25,
DUX4L32, RBFOX1, RP11-697H10.1, LRTM2, PCDHB18P, SPATA46, RP13-638C3.6, MTCO3P43, RP4-614C10.1, RP13-492C18.2, PCDH8, SLITRK1, SINHCAFP2, YWHAEP5, PRDX1P1, FDPSP2, CHCHD2P6, RP1-99E18.2, ASIC4, HEPACAM2, AC005477.1, PCLO, POLR3DP1, RP1-4G17.5, MSI1,
TCP10L3, ISL1, PANX3, TPI1P1, NACA2, ADAM11, BEST2, PKIB, SEMA3E, EIF4BP2, SSX9P, KRT36, KLHL10, ZIM2, TTLL8, SRRM3, RPS3AP34, USH1G, HNRNPCP6, FEM1A, HMGB1P11, INSM1, CHST9, PCNPP5, CYP2D8P,
CD164L2, SYT8, SLC47A2, ELAVL3, RP1-179P9.3, BCO1, SLC13A1, RPL7P11, RP11-475E11.9, LDHAL6FP, RP11-529F4.1, CYCSP48, RCOR2, AQP10, PBOV1, AC021106.1, YWHAZP4, RP11-101E3.5, CNPY1, AHCYP4, FCN2, CRHR2, SLC8A2, LMOD2, IGFBPL1,
TAC3, RP11-240E2.2, MSH4, SPHAR, TMEM253, PHB1P5, DPY19L2P1, ATRNL1, RPS2P48, RP11-404F10.6, YBX1P1, MTATP6P26, ZNF676, POU5F1P4, DBF4P1, RP11-79L9.2, HMGN2P3, CFAP61, NANOGP1, ELAVL4, MC2R, NOTUM, NPM1P35, GRM8, SHC3,
ATP2B3, STK32A, NRXN1, PTPRQ, CNTNAP5, RP11-369K16.1, RGS8, DPP10, NHLH1, KCNQ2, AC104057.1, SPDYE7P, CAVIN4, ALLC, YWHAZP2, ATF4P3, RP11-886H22.1, ZPR1P1, C12orf56, RP11-488L18.1, CCDC187, RP11-360O19.5, RRM2P3, TTL, SERINC4,
SSXP10, TMEM240, DLX4, PCDHB12, KLF2P4, TMEM215, DPPA4, SPATA2P1, PDIA2, ACAN, REPS1, ACRV1, KCNH7, AC234582.1, HNRNPA1P15, RP11-522B15.6, KCNH6, SMIM18, RPH3A, ADGRA1, AC145141.1, TUBB8, HTR1F, MYO15A, RP11-20I23.1,
NUFIP1P1, CCNL1, ASB11, AC000095.9, DACH1, AL021546.6, UNC79, SCML2, TEKT2, RP11-110J1.2, SPTBN4, KCNB2, VWC2, COL22A1, ATP1B1P1, HINT3, CPNE6, TRIM45, SLC9A7P1, TUBAP2, BRINP1, RP11-1166P10.1, HSPB9, MYT1L, ADCYAP1
